Organism: Xenopus tropicalis
Source: Gene Ontology annotations
Aspect: biological process
Evidence codes: IBA biological aspect of ancestor; IEA electronic annotation

Genes annotated directly (1):
- nedd4l (NEDD4 like E3 ubiquitin protein ligase): acts upstream of or within, IEA

Genes annotated directly: involved in, IBA (4):
wnk2, wnk4, wnk1, wnk3

Further genes annotated to more specific terms (1):
- commd1 (copper metabolism domain containing 1)

GO term: negative regulation of sodium ion transport
Any process that decreases the frequency, rate or extent of the directed movement of sodium ions (Na+) into, out of or within a cell, or between cells, by means of some agent such as a transporter or pore.
Identifier: GO:0010766
Parent terms: is a regulation of sodium ion transport; is a negative regulation of monoatomic ion transport
Regulates: negatively regulates sodium ion transport
Child terms with annotated genes: negative regulation of sodium ion transmembrane transport (1)
